Organism: Mus musculus
Source: Gene Ontology annotations
Aspect: biological process
Evidence codes: IMP mutant phenotype

Genes annotated directly (1):
- Il10 (interleukin 10): acts upstream of or within, IMP (negatively regulates chronic inflammatory response to antigenic stimulus) PMID:12452830

GO term: negative regulation of chronic inflammatory response to antigenic stimulus
Any process that stops, prevents, or reduces the frequency, rate, or extent of a chronic inflammatory response to an antigenic stimulus.
Identifier: GO:0002875
Synonyms: down regulation of chronic inflammatory response to antigenic stimulus; down-regulation of chronic inflammatory response to antigenic stimulus; downregulation of chronic inflammatory response to antigenic stimulus
Parent terms: is a negative regulation of chronic inflammatory response; is a negative regulation of inflammatory response to antigenic stimulus; is a regulation of chronic inflammatory response to antigenic stimulus
Regulates: negatively regulates chronic inflammatory response to antigenic stimulus
